# glucuronosyl-N-acetylgalactosaminyl-proteoglycan 4-beta-N-acetylgalactosaminyltransferase activity

Organism: Canis lupus familiaris
Source: Gene Ontology annotations
Aspect: molecular function
Evidence codes: IBA biological aspect of ancestor; IEA electronic annotation

Catalysis of the reaction: D-glucuronyl-N-acetyl-1,3-beta-D-galactosaminylproteoglycan + UDP-N-acetylgalactosamine = N-acetyl-D-galactosaminyl-1,4-beta-D-glucuronyl-N-acetyl-1,3-beta-D-galactosaminylproteoglycan + UDP.

Genes annotated directly (4):
- CHSY3 (chondroitin sulfate synthase 3): enables, IBA; IEA
- CHSY1 (chondroitin sulfate synthase 1): enables, IBA; IEA
- CSGALNACT1 (chondroitin sulfate N-acetylgalactosaminyltransferase 1): enables, IEA
- CSGALNACT2 (chondroitin sulfate N-acetylgalactosaminyltransferase 2): enables, IBA; IEA

Shown not to apply (2):
- CHPF (chondroitin polymerizing factor): enables, IBA
- CHPF2 (chondroitin polymerizing factor 2): enables, IBA

Identifier: GO:0047238
Synonyms: glucuronyl-N-acetylgalactosaminylproteoglycan 4-beta-N-acetylgalactosaminyltransferase activity; glucuronyl-N-acetylgalactosaminylproteoglycan beta-1,4-N-acetylgalactosaminyltransferase activity; N-acetylgalactosaminyltransferase II activity
Parent terms: is a acetylgalactosaminyltransferase activity
